Transcription factor: KLF1 (KLF transcription factor 1)
Species: Homo sapiens
Database: ChEA3 tissue library, heart
Content: genes co-expressed with the factor in samples of this tissue

Co-expressed genes (300):
TACR3, AMER3, NETO1, LAMA1, KEL, POLE, BMPER, APLNR, HAS2, KCNA1, EPHB2, SCML2, LIX1, SYNDIG1L, ZNF732, INSRR, CYB5D1, CLN6, CDCA7, CNTNAP2, ESPL1, FANCD2, DDX11, FBXO5, CDCA3,
FANCA, FOXN4, MSANTD3-TMEFF1, PROKR1, CENPM, NTRK1, GRIN2B, PLPPR5, GINS1, EFS, E2F2, FAM234B, DNA2, CDC25A, ABCB11, P3H2, PAQR8, NFE2, RIBC2, ZNF730, CCDC138, CTSV, LGR5, LGR4, GTSE1,
HNRNPA1, MCM10, TMSB15A, MACROH2A2, STOX1, LEF1, RFC5, CDC25C, LMNB1, PRIM1, CDC7, PLPPR4, CENPH, CDH24, LYPD6, CIT, SPAG5, HASPIN, DDIAS, FBN3, TRIM71, ACP4, FOXM1, HIC2, PRTG,
EZH2, RP11-746P2.3, RFWD3, C4orf46, TIMELESS, CEP72, SALL4, LRRC4, GPR19, MCM2, GREB1L, RP11-615I2.3, KIF4A, SOX11, FGFR3, PLCH1, TMEM88, SRSF2, DTL, EEF1G, NEMP1, ZNF92, NELL2, E2F1, CPLX2,
MYBL2, FAM89A, CHEK1, SKA1, TBL1Y, LRRTM1, GAD1, LRP1B, NXPH2, INAVA, BORA, NINL, CELSR3, SINHCAF, CDC6, POLA2, CFAP65, ARHGAP19, RP11-478C6.6, UGT3A2, GNAL, TRIM36, MSH6, FAR2P3, GATA1,
FANCI, RAD54L, ZNF124, HHIPL2, SMARCD1, GINS2, ADGRV1, CCNB2, CSNK2A2, CCNJ, PLK4, ADAMTS20, TTLL4, COL9A2, NUP205, LIN28A, ZNF608, HELLS, LRIG3, AC009299.4, WNT1, RP11-244E17.1, DEPDC1B, RAB39A, ZBTB39,
RRM2, ALX1, DTYMK, HOXB1, E2F5, ORC1, FSHR, DISP3, BRIP1, PREX1, CLCN5, SALL1, ACVR2B, PASK, NCAPH, HAUS1, MASTL, THPO, H2AX, ARSDP1, TEKT2, MEIS1, NDC1, RPL7AP65, SLC16A9,
TRAIP, RELN, C1orf226, CSRP2, ZNF681, RACGAP1, RBM12, ZWINT, RPL7A, NUP50, KLHL23, RFC3, TENM4, STIL, CBLN2, NUP155, CTD-2561J22.2, NCAN, UHRF1, KDM1A, H2BC9, RP11-175P13.3, RPLP0, TULP1, RPL4,
BLM, AUNIP, CTTNBP2, MEX3A, H2AZ1, SLC4A8, ZGRF1, SYT9, WNK3, H3C11, HBM, KIF5C, PPAT, RP11-1035H13.3, PTTG1, RP11-40A7.2, H3C12, DBF4, KCNK5, SRSF7, UBE2C, RPSA, SFPQ, MSH2, DCLRE1B,
IPO5P1, SPOCK3, PATZ1, URB2, NONO, FADS1, CECR2, EXO1, RRP1B, HJURP, PSKH2, NCAPG, KIF18A, NKAIN1, KCTD15, SPMIP5, ZNF214, RIMBP3C, SYT10, LOC102724560, MINAR1, MCM7, CDC45, MCM8, H2AC21,
BUB1B, DMBX1, MCM6, CFC1, DSCC1, SMC3, CDCA4, DLGAP5, FLVCR1, BTN1A1, SLC35B4, SLC2A3, CDCA8, DSC2, GLI3, PBX3, NPM1, FGFR2, CCKBR, JAG1, MCM3, SLC5A7, CCNA2, CSE1L, MAP3K9,
ZNF43, PTPRZ1, RPL6, RP11-501C14.7, TMEM97, TMPO, RAD51AP1, CTCF, DGKI, KIF20A, MTF2, ZIK1, SPATA46, NEO1, CRYGN, CDCA5, TCF20, RUBCNL, ALAS2, UNG, BNIP3P17, ELAPOR2, KIF23, TMEM185A, TK1
